GO0003831 beta n acetylglucosaminylglycopeptide beta 1 4 galactosyltransferase activity
Mus musculus, miEAA, miRWalk GO mature

microRNAs (4):
mmu-miR-7b-5p, mmu-miR-9-5p, mmu-miR-340-5p, mmu-miR-124-3p
